# Cowden syndrome 5

Organism: Caenorhabditis elegans
Source: Alliance of Genome Resources disease annotations
Evidence codes: IEA electronic annotation

A Cowden syndrome that has material basis in heterozygous mutation in the PIK3CA gene on chromosome 3q26.

Associated genes (1):
- age-1 (Phosphatidylinositol 3-kinase age-1): implicated via orthology, IEA based on PIK3CA (Hsa)

Identifier: DOID:0081001
Synonyms: Cowden disease 5; CWS5; PIK3CA CONSTITUTIONAL SYNDROME
Parent terms: is a autosomal dominant disease; is a Cowden syndrome
